Organism: Homo sapiens
Source: DSigDB
Evidence: approved drug, PubChem bioassay activity

Targets (50):
- HRH1 (histamine receptor H1): Ki 0.00425 uM; IC50 0.012 uM; IC50 0.017 uM
- SLC6A3 (solute carrier family 6 member 3): IC50 2.643 uM
- ADRA2B (adrenoceptor alpha 2B): IC50 0.026 uM
- CHRM2 (cholinergic receptor muscarinic 2): IC50 0.652 uM
- CHRM1 (cholinergic receptor muscarinic 1): IC50 0.083 uM
- CHRM4 (cholinergic receptor muscarinic 4): IC50 0.149 uM
- HRH2 (histamine receptor H2): IC50 2.626 uM
- CHRM3 (cholinergic receptor muscarinic 3): IC50 0.206 uM
- OPRM1 (opioid receptor mu 1): IC50 14.397 uM
- FYN (FYN proto-oncogene, Src family tyrosine kinase): IC50 8.68 uM
- DRD5 (dopamine receptor D5): Ki 0.172 uM
- DRD1 (dopamine receptor D1): Ki 0.096 uM; IC50 0.225 uM
- CYP3A4 (cytochrome P450 family 3 subfamily A member 4)
- TDP1 (tyrosyl-DNA phosphodiesterase 1): Potency 10.0 uM; Potency 11.2202 uM; Potency 23.715 uM
- EGFR (epidermal growth factor receptor): IC50 28.868 uM
- ERBB2 (erb-b2 receptor tyrosine kinase 2): IC50 19.366 uM
- CHRM5 (cholinergic receptor muscarinic 5): IC50 0.025 uM
- ADRA1D (adrenoceptor alpha 1D): IC50 0.00399 uM
- THPO (thrombopoietin): Potency 12.5893 uM
- DRD4 (dopamine receptor D4): Ki 0.03162 uM; IC50 1.365 uM
- CYP2D6 (cytochrome P450 family 2 subfamily D member 6 (gene/pseudogene)): Potency 0.1585 uM; Potency 0.3981 uM; Ki 7.0 uM
- TACR2 (tachykinin receptor 2): IC50 27.195 uM
- HTR1A (5-hydroxytryptamine receptor 1A)
- CYP2C9 (cytochrome P450 family 2 subfamily C member 9)
- KCNH2 (potassium voltage-gated channel subfamily H member 2): IC50 1.47 uM; IC50 1.47911 uM; IC50 5.8275 uM
- OPRD1 (opioid receptor delta 1): IC50 20.894 uM
- MC5R (melanocortin 5 receptor): IC50 7.617 uM
- NR1H4 (nuclear receptor subfamily 1 group H member 4): Potency 26.6011 uM
- HTR7 (5-hydroxytryptamine receptor 7): Ki 0.011 uM; Ki 0.12023 uM
- ADRA2C (adrenoceptor alpha 2C): IC50 0.374 uM
- SIGMAR1 (sigma receptor chaperone 1): IC50 0.451 uM
- ADRA2A (adrenoceptor alpha 2A): IC50 0.352 uM
- HTR2C (5-hydroxytryptamine receptor 2C): IC50 0.00524 uM; Ki 0.0302 uM
- CYP1A2 (cytochrome P450 family 1 subfamily A member 2)
- DRD3 (dopamine receptor D3): Ki 0.003 uM; Ki 0.00331 uM; Ki 0.0038 uM; Ki 0.0069 uM
- AOX1 (aldehyde oxidase 1): IC50 0.57 uM
- MC4R (melanocortin 4 receptor): IC50 15.204 uM
- IDH1 (isocitrate dehydrogenase (NADP(+)) 1): Potency 15.8489 uM
- DRD2 (dopamine receptor D2): Ki 0.0012 uM; Ki 0.00406 uM; IC50 0.012 uM; IC50 0.054 uM
- SLC6A4 (solute carrier family 6 member 4): IC50 0.039 uM; IC50 0.12 uM
- HTR6 (5-hydroxytryptamine receptor 6): Ki 0.05 uM; IC50 0.057 uM; Ki 0.06026 uM
- HTR2A (5-hydroxytryptamine receptor 2A): IC50 0.0034 uM; IC50 0.00385 uM; Ki 0.00589 uM
- MC3R (melanocortin 3 receptor): IC50 24.343 uM
- SLC6A2 (solute carrier family 6 member 2): IC50 0.019 uM
- TP53 (tumor protein p53): Potency 10.0 uM
- SLC22A1 (solute carrier family 22 member 1): IC50 27.0 uM
- OPRK1 (opioid receptor kappa 1): IC50 11.082 uM
- HTR2B (5-hydroxytryptamine receptor 2B): Ki 0.052 uM; IC50 0.126 uM
- CALM1 (calmodulin 1): Kd 1.24 uM
- MAPT (microtubule associated protein tau)

Compound: chlorpromazine
